acetyl-CoA binding (GO:1905502)
Homo sapiens, miEAA, GO Annotations indirect mature

microRNAs (180):
hsa-miR-4508, hsa-miR-4486, hsa-miR-3927-5p, hsa-miR-345-5p, hsa-miR-20b-5p, hsa-miR-6791-3p, hsa-miR-6842-3p, hsa-miR-2114-5p, hsa-miR-6852-5p, hsa-miR-512-5p, hsa-miR-5692c, hsa-miR-6845-3p, hsa-miR-4505, hsa-miR-1277-5p, hsa-miR-3117-5p, hsa-miR-345-3p, hsa-miR-4732-3p, hsa-miR-21-5p, hsa-miR-627-3p, hsa-miR-3646, hsa-miR-124-3p, hsa-miR-1226-3p, hsa-miR-6890-3p, hsa-miR-199b-5p, hsa-miR-20a-5p,
hsa-miR-4439, hsa-miR-3065-5p, hsa-miR-660-3p, hsa-miR-4756-3p, hsa-miR-4748, hsa-miR-6849-3p, hsa-miR-221-3p, hsa-miR-4795-3p, hsa-miR-1185-2-3p, hsa-miR-6070, hsa-miR-6817-3p, hsa-miR-3178, hsa-miR-384, hsa-miR-5093, hsa-miR-144-3p, hsa-miR-647, hsa-miR-374b-5p, hsa-miR-335-5p, hsa-miR-24-3p, hsa-miR-578, hsa-miR-1185-1-3p, hsa-miR-643, hsa-miR-3140-3p, hsa-miR-6832-3p, hsa-miR-487a-3p,
hsa-miR-3919, hsa-miR-6865-3p, hsa-miR-5692b, hsa-miR-153-5p, hsa-miR-5571-5p, hsa-miR-2115-5p, hsa-miR-4279, hsa-miR-4778-3p, hsa-let-7f-2-3p, hsa-miR-487b-5p, hsa-miR-93-5p, hsa-miR-4464, hsa-miR-8076, hsa-miR-3685, hsa-miR-4701-5p, hsa-miR-3184-3p, hsa-miR-3183, hsa-miR-4513, hsa-miR-4280, hsa-miR-6720-5p, hsa-miR-218-5p, hsa-miR-4430, hsa-miR-509-5p, hsa-miR-6829-3p, hsa-miR-759,
hsa-miR-4469, hsa-miR-337-3p, hsa-miR-3662, hsa-miR-7110-3p, hsa-miR-365b-3p, hsa-miR-6895-3p, hsa-miR-6749-3p, hsa-miR-340-5p, hsa-miR-320a-3p, hsa-miR-487a-5p, hsa-miR-145-5p, hsa-miR-1184, hsa-miR-125b-5p, hsa-miR-7855-5p, hsa-miR-222-3p, hsa-miR-7-5p, hsa-miR-15b-5p, hsa-miR-374a-5p, hsa-miR-6783-3p, hsa-miR-4641, hsa-miR-6756-3p, hsa-miR-4282, hsa-miR-3688-3p, hsa-miR-3187-3p, hsa-miR-539-3p,
hsa-miR-3620-3p, hsa-miR-496, hsa-miR-6073, hsa-miR-3185, hsa-miR-509-3-5p, hsa-miR-6875-3p, hsa-miR-6736-3p, hsa-miR-670-5p, hsa-miR-485-3p, hsa-miR-3164, hsa-miR-6787-3p, hsa-miR-183-5p, hsa-miR-7156-3p, hsa-miR-8074, hsa-miR-15a-5p, hsa-miR-3130-3p, hsa-miR-369-3p, hsa-miR-16-5p, hsa-miR-6873-3p, hsa-miR-140-5p, hsa-miR-5195-3p, hsa-miR-548s, hsa-miR-100-5p, hsa-miR-6877-3p, hsa-miR-142-3p,
hsa-miR-195-5p, hsa-miR-1294, hsa-miR-2276-5p, hsa-miR-3163, hsa-miR-548c-3p, hsa-miR-205-5p, hsa-miR-365a-3p, hsa-miR-6769b-3p, hsa-miR-4319, hsa-miR-4418, hsa-miR-3133, hsa-miR-3140-5p, hsa-miR-7977, hsa-miR-4797-5p, hsa-miR-4723-3p, hsa-miR-1343-3p, hsa-miR-154-3p, hsa-miR-519d-3p, hsa-miR-106b-5p, hsa-miR-6855-3p, hsa-miR-6857-3p, hsa-miR-199a-5p, hsa-miR-5193, hsa-miR-3652, hsa-miR-6512-3p,
hsa-miR-329-5p, hsa-miR-202-5p, hsa-miR-452-3p, hsa-miR-101-3p, hsa-miR-6826-3p, hsa-miR-6801-5p, hsa-miR-939-3p, hsa-miR-4435, hsa-miR-6820-3p, hsa-miR-3136-5p, hsa-miR-6892-3p, hsa-miR-588, hsa-miR-17-5p, hsa-miR-4719, hsa-miR-4284, hsa-miR-125a-5p, hsa-miR-767-5p, hsa-miR-3127-3p, hsa-miR-5580-3p, hsa-miR-6819-3p, hsa-miR-1276, hsa-miR-642a-5p, hsa-miR-1304-3p, hsa-miR-383-3p, hsa-miR-4427,
hsa-miR-186-5p, hsa-miR-1236-3p, hsa-miR-26b-5p, hsa-miR-6885-3p, hsa-miR-5787
